Organism: Caenorhabditis elegans
Source: Gene Ontology annotations
Aspect: cellular component
Evidence codes: IBA biological aspect of ancestor; IEA electronic annotation

Genes annotated directly (1):
- pfd-1: part of, IEA

Genes annotated directly: part of, IEA; IBA (6):
F35H10.6, pfd-2, pfd-3, pfd-4, pfd-5, pfd-6

GO term: prefoldin complex
A multisubunit chaperone that is capable of delivering unfolded proteins to cytosolic chaperonin, which it acts as a cofactor for. In humans, the complex is a heterohexamer of two PFD-alpha and four PFD-beta type subunits. In Saccharomyces cerevisiae, it also acts in the nucleus to regulate the rate of elongation by RNA polymerase II via a direct effect on histone dynamics.
Identifier: GO:0016272
Parent terms: is a protein-containing complex
